ACTN1 (Homo sapiens): relations recorded in curated interaction databases

ACTN1 interacts with AARS1 (HPRD) [PMID 16263121]; ACE2 (BioGRID) [PMID 34709727, 36057605]; ACTB (IntAct) [PMID 26879394]; ACTG1 (HPRD) [PMID 9535896, 16263121]; ACTN2 (IntAct/BioGRID) [PMID 22939629, 25910212]; ACTN3 (IntAct/BioGRID) [PMID 25416956, 32296183]; ACTN4 (BioGRID) [PMID 22863883, 22939629, 35271311]; ACTR3 (BioGRID) [PMID 34079125]; ADORA2A (HPRD) [PMID 12837758]; AGR2 (BioGRID) [PMID 30575818]; AGRN (BioGRID) [PMID 29872149]; AHCY (IntAct) [PMID 28877994]; AKAP1 (BioGRID) [PMID 34079125]; AKAP3 (HPRD) [PMID 12446711]; ALDOA (HPRD) [PMID 16263121]; AMBRA1 (BioGRID) [PMID 25499913]; ANLN (IntAct/BioGRID) [PMID 26496610, 31586073]; APC (IntAct/BioGRID) [PMID 20936779]; APEX1 (BioGRID) [PMID 28986522]; APPBP2 (IntAct/BioGRID) [PMID 32296183]; ARHGAP24 (BioGRID) [PMID 36168627]; ARID1A (BioGRID) [PMID 35390516]; ARMC5 (BioGRID) [PMID 35687106]; ARX (IntAct/BioGRID) [PMID 21653829]; ATF2 (IntAct/BioGRID) [PMID 22304920].
ACTN1 interacts with ATXN2 (IntAct/BioGRID/HPRD) [PMID 16713569]; ATXN3 (BioGRID) [PMID 30455355]; ATXN7 (IntAct/BioGRID) [PMID 21078624]; BAP1 (BioGRID) [PMID 35446349]; BCAR1 (IntAct/BioGRID) [PMID 28007913, 35831314]; BMI1 (BioGRID) [PMID 24457600]; BRD4 (BioGRID) [PMID 30554943]; BSG (BioGRID) [PMID 34709727]; BTF3 (BioGRID) [PMID 33644029]; BTK (IntAct/BioGRID) [PMID 21080425]; C14orf119 (IntAct/BioGRID) [PMID 32296183, 35271311]; CAAP1 (BioGRID) [PMID 35271311]; CACNA1A (IntAct/BioGRID) [PMID 21078624]; CACNA1C (IntAct/BioGRID) [PMID 21653829]; CALD1 (BioGRID) [PMID 22939629]; CAMK2A (IntAct/BioGRID/HPRD) [PMID 12223541, 25241761]; CAPN2 (BioGRID) [PMID 35831314]; CAPZA2 (IntAct/BioGRID) [PMID 26496610]; CBL (BioGRID) [PMID 19380743]; CBY2 (IntAct/BioGRID) [PMID 25416956]; CCNF (BioGRID) [PMID 33729478, 36114006]; CD81 (BioGRID) [PMID 23463506]; CDAN1 (BioGRID) [PMID 22863883]; CDC73 (BioGRID) [PMID 27462432]; CDH1 (IntAct/BioGRID/HPRD) [PMID 9152027, 9535896, 35831314].
ACTN1 interacts with CDK2 (BioGRID) [PMID 21319273]; CDK5 (HPRD) [PMID 12223541]; CDK5R1 (BioGRID/HPRD) [PMID 12223541]; CDK5R2 (BioGRID/HPRD) [PMID 12223541]; CDK9 (BioGRID) [PMID 26209609]; CEBPA (BioGRID) [PMID 17082780]; CFTR (IntAct/BioGRID) [PMID 26618866, 29924966, 36012204]; CHMP4B (BioGRID) [PMID 31586073]; CHMP4C (BioGRID) [PMID 31586073]; CIC (BioGRID) [PMID 29844126]; CIT (BioGRID) [PMID 31586073]; CKB (BioGRID) [PMID 26344197]; CLEC4D (BioGRID) [PMID 34709727]; CLEC4E (BioGRID) [PMID 34709727]; CLIC5 (HPRD) [PMID 10793131]; CLTC (BioGRID) [PMID 35831314]; CLU (BioGRID) [PMID 17974975]; COIL (IntAct/BioGRID/HPRD) [PMID 16713569]; COL17A1 (BioGRID/HPRD) [PMID 11739652]; COX15 (IntAct/BioGRID) [PMID 29128334]; CSRP1 (BioGRID/HPRD) [PMID 10926853]; CSRP3 (HPRD) [PMID 12642359]; CTBP1 (IntAct) [PMID 31041561]; CTNNA1 (IntAct/BioGRID/HPRD) [PMID 7790378, 25241761]; CTNNB1 (BioGRID) [PMID 35831314].
ACTN1 interacts with CTPS2 (BioGRID) [PMID 35831314]; CTSB (BioGRID) [PMID 34709727]; CTSL (BioGRID) [PMID 34709727]; CTSS (BioGRID) [PMID 34709727]; CTTN (IntAct) [PMID 28877994]; CUL7 (BioGRID) [PMID 24711643]; CYB5B (BioGRID) [PMID 31536960]; CYC1 (BioGRID) [PMID 26344197]; CYFIP2 (BioGRID) [PMID 35831314]; DAG1 (BioGRID) [PMID 18341635]; DAPK1 (IntAct/BioGRID) [PMID 32707033]; DBN1 (IntAct/BioGRID) [PMID 26496610]; DCAF8 (BioGRID) [PMID 22863883]; DDIAS (BioGRID) [PMID 28079882]; DDN (BioGRID) [PMID 16464232]; DDX39B (BioGRID) [PMID 32989256]; DDX3X (BioGRID) [PMID 35831314]; DISC1 (IntAct/BioGRID) [PMID 29961565]; DLD (IntAct/BioGRID) [PMID 29128334]; DNM1L (IntAct/BioGRID) [PMID 29128334]; DPP4 (BioGRID) [PMID 34709727]; DRG1 (BioGRID) [PMID 35831314]; DSCAM (IntAct) [PMID 35914814]; DUX4 (IntAct/BioGRID) [PMID 26816005]; DYNLT1 (IntAct/BioGRID) [PMID 32296183].
ACTN1 interacts with EBAG9 (BioGRID) [PMID 34079125]; ECSIT (BioGRID) [PMID 26344197]; ECT2 (BioGRID) [PMID 31586073]; EEF2 (HPRD) [PMID 16263121]; EIF2S1 (IntAct/BioGRID) [PMID 32296183]; EIF3H (HPRD) [PMID 16263121]; EIF3M (HPRD) [PMID 16263121]; EPM2AIP1 (IntAct/BioGRID) [PMID 25416956, 32296183]; ERBIN (BioGRID) [PMID 15123239]; ESR1 (IntAct/BioGRID) [PMID 21182205, 23403292, 31527615]; ESR2 (IntAct/BioGRID) [PMID 21182203, 25604459, 29509190]; EZH2 (BioGRID) [PMID 24457600]; EZR (IntAct/BioGRID) [PMID 22939629, 29568061]; FAF1 (BioGRID) [PMID 28443643]; FAF2 (BioGRID) [PMID 22939629]; FASN (HPRD) [PMID 16263121]; FBP1 (HPRD) [PMID 12507293]; FGD5 (BioGRID) [PMID 33762435]; FGFR3 (IntAct) [PMID 12223541]; FLNA (HPRD) [PMID 16263121]; FMR1 (IntAct) [PMID 31413325]; FURIN (BioGRID) [PMID 34709727]; FXN (IntAct/BioGRID/HPRD) [PMID 16713569]; FXR1 (IntAct/BioGRID) [PMID 21653829]; GABARAPL1 (IntAct) [PMID 20562859].
ACTN1 interacts with GADD45G (IntAct/BioGRID) [PMID 32296183]; GAPDH (HPRD) [PMID 16263121]; GFI1B (IntAct/BioGRID/HPRD) [PMID 16713569]; GIPC1 (BioGRID/HPRD) [PMID 10198040]; GIT2 (BioGRID) [PMID 21988832]; GJA1 (BioGRID) [PMID 35391932]; GLDC (BioGRID) [PMID 34244482]; GNAI2 (HPRD) [PMID 16263121]; GNE (IntAct) [PMID 18560563]; GRB2 (IntAct) [PMID 12577067]; GRIA4 (HPRD) [PMID 16190873]; GRIN2A (HPRD) [PMID 11854440]; GRM5 (BioGRID) [PMID 17311919]; GSK3B (BioGRID) [PMID 30711629]; GSPT1 (BioGRID) [PMID 35271311]; GTF2H1 (BioGRID) [PMID 21988832]; HDAC6 (BioGRID) [PMID 35676659]; HNF4A (BIND) [PMID 14988562]; HSF5 (IntAct/BioGRID) [PMID 25036637]; HSP90AA1 (BioGRID) [PMID 16263121, 35831314]; HSP90AB1 (IntAct/BioGRID/HPRD) [PMID 16263121]; HSPA1A (HPRD) [PMID 16263121]; HSPA1B (HPRD) [PMID 16263121]; HSPA5 (BioGRID) [PMID 36042349]; HSPA8 (BioGRID) [PMID 32687490].
ACTN1 interacts with HSPB1 (IntAct/BioGRID) [PMID 25277244]; HSPH1 (HPRD) [PMID 16263121]; HTT (BioGRID) [PMID 30768638]; IARS2 (HPRD) [PMID 16263121]; ICAM1 (BioGRID) [PMID 23463506]; ICAM5 (BioGRID) [PMID 16820411]; IFITM1 (BioGRID) [PMID 34709727]; IFITM3 (BioGRID) [PMID 34709727]; IGSF8 (BioGRID) [PMID 23463506]; INPPL1 (BioGRID) [PMID 35271311]; INSIG1 (BioGRID) [PMID 32322062]; IPO9 (BioGRID) [PMID 35831314]; IQGAP1 (IntAct/BioGRID) [PMID 26496610]; ISG15 (BioGRID) [PMID 16009940]; ITGB1 (BioGRID) [PMID 2116421]; JUN (IntAct) [PMID 25609649]; JUP (BioGRID) [PMID 35831314]; KAT2B (BIND/BioGRID/HPRD) [PMID 15604093]; KCTD6 (IntAct/BioGRID) [PMID 25416956]; KDM5C (BioGRID) [PMID 26344197]; KIF14 (BioGRID) [PMID 31586073]; KIF1B (BioGRID) [PMID 35831314]; KIF20A (BioGRID) [PMID 31586073]; KIF2A (BioGRID) [PMID 35831314]; KPNA2 (BioGRID) [PMID 21988832].
ACTN1 interacts with L1TD1 (IntAct) [PMID 25702638]; LARP1 (BioGRID) [PMID 35831314]; LDB3 (BioGRID) [PMID 24647531]; LDHA (HPRD) [PMID 16263121]; LGALS9 (BioGRID) [PMID 31995728]; LINC01554 (BioGRID) [PMID 30809309]; LNX1 (IntAct/BioGRID) [PMID 32296183]; LOXL2 (BioGRID) [PMID 31409639]; LPP (HPRD) [PMID 12615977]; LRRK2 (IntAct) [PMID 31046837]; LUZP4 (BioGRID) [PMID 25662211]; MAGEA11 (IntAct/BioGRID/HPRD) [PMID 16189514]; MAGI1 (IntAct) [PMID 28514442]; MAP1LC3B (BioGRID) [PMID 31006538]; MAP2 (BioGRID) [PMID 2777757]; MAP3K1 (BioGRID) [PMID 14581471]; MAPRE1 (IntAct/BioGRID) [PMID 26496610]; MAPT (IntAct) [PMID 21339331, 35063084]; MCM2 (BioGRID) [PMID 25963833]; MCM3 (BioGRID) [PMID 35831314]; MCM5 (BioGRID) [PMID 25963833, 35831314]; MDH1 (HPRD) [PMID 16263121]; MED14 (BIND/BioGRID/HPRD) [PMID 15604093]; MICALL2 (IntAct/BioGRID) [PMID 25416956, 32296183]; MOB4 (BioGRID) [PMID 37536630].
ACTN1 interacts with MOSPD2 (IntAct) [PMID 29858488]; MTDH (BioGRID) [PMID 22199357]; MTHFD1 (HPRD) [PMID 16263121]; MTNR1A (IntAct/BioGRID) [PMID 26514267]; MTNR1B (IntAct/BioGRID) [PMID 26514267]; MYC (BioGRID) [PMID 29467282, 35013218, 36424410]; MYCN (BioGRID) [PMID 35013218]; MYG1 (HPRD) [PMID 16263121]; MYH15 (BioGRID) [PMID 26344197]; MYH2 (BioGRID) [PMID 26344197]; MYH9 (IntAct/BioGRID/HPRD) [PMID 16263121, 26496610]; MYO19 (IntAct/BioGRID) [PMID 26496610]; MYOT (BioGRID/HPRD) [PMID 12499399, 26871637]; MYOZ1 (IntAct/BioGRID/HPRD) [PMID 11842093, 16189514, 32296183]; MYOZ2 (IntAct/BioGRID/HPRD) [PMID 11842093, 25416956, 25910212, 32296183]; MYOZ3 (HPRD) [PMID 11842093]; NANS (HPRD) [PMID 16263121]; NAPA (IntAct) [PMID 28877994]; NAPG (IntAct) [PMID 28877994]; NCOA1 (BIND) [PMID 15604093]; NDC80 (HPRD) [PMID 10470015]; NHERF2 (IntAct/BioGRID) [PMID 27173435]; NKAPD1 (IntAct/BioGRID) [PMID 32296183]; NMRAL1 (BioGRID) [PMID 31796584]; NPC1 (BioGRID) [PMID 33144569].
ACTN1 interacts with NR1H3 (BIND/BioGRID/HPRD) [PMID 15604093]; NRP1 (BioGRID) [PMID 34709727]; NTRK1 (BioGRID) [PMID 25921289]; NUDCD2 (BioGRID) [PMID 32665550]; NUMA1 (HPRD) [PMID 16263121]; NUMBL (BioGRID) [PMID 21988832]; NUPR1 (BioGRID) [PMID 32780723]; OAS1 (IntAct/BioGRID) [PMID 25416956, 25910212, 31515488]; OBSL1 (BioGRID) [PMID 24711643]; PALLD (BioGRID/HPRD) [PMID 15147863, 16125169]; PARK7 (IntAct/BioGRID) [PMID 29128334]; PARP1 (BioGRID) [PMID 35013556]; PCDH7 (BioGRID) [PMID 36762613]; PDHX (BioGRID) [PMID 21988832]; PDLIM1 (BIND/IntAct/BioGRID/HPRD) [PMID 10753915, 11110697, 26186194, 28514442, 33961781]; PDLIM4 (IntAct) [PMID 32296183]; PDLIM5 (HPRD) [PMID 10833443]; PDLIM7 (IntAct/BioGRID) [PMID 26496610, 28514442]; PER2 (BioGRID) [PMID 35122331]; PGK1 (HPRD) [PMID 16263121]; PHB1 (BioGRID) [PMID 12628297]; PHGDH (IntAct) [PMID 28877994]; PIAS1 (BioGRID) [PMID 34537242]; PIAS4 (BioGRID) [PMID 21988832]; PIH1D1 (BioGRID) [PMID 28515276].
ACTN1 interacts with PKD1 (HPRD) [PMID 11113628]; PKM (HPRD) [PMID 16263121]; PKN1 (BioGRID/HPRD) [PMID 11802708]; PLD2 (HPRD) [PMID 10801846]; PLEK (IntAct) [PMID 19722192]; PLEKHA4 (BioGRID) [PMID 31091453]; PLEKHA7 (IntAct) [PMID 28877994]; PML (BioGRID) [PMID 34795231]; PPFIA1 (BioGRID) [PMID 35831314]; PPP1CB (IntAct/BioGRID) [PMID 26496610]; PPP2R1A (BioGRID) [PMID 35831314]; PPT1 (BioGRID) [PMID 26217791]; PRC1 (BioGRID) [PMID 31586073]; PRDX4 (BioGRID) [PMID 35831314]; PRKDC (HPRD) [PMID 16263121]; PRKN (BioGRID) [PMID 35256949, 35509820]; PRNP (IntAct/BioGRID) [PMID 29791485]; PSAT1 (HPRD) [PMID 16263121]; PSEN1 (IntAct/BioGRID) [PMID 21163940]; PSMA1 (BioGRID) [PMID 21988832, 35831314]; PSMB5 (HPRD) [PMID 16263121]; PTK2 (BioGRID/HPRD) [PMID 11369769, 35831314]; PTPN1 (IntAct/HPRD) [PMID 16291744]; PTPN6 (HPRD) [PMID 15070900]; PURA (BioGRID) [PMID 35831314].
ACTN1 interacts with PXN (BioGRID) [PMID 35831314]; PYGB (BioGRID/HPRD) [PMID 12211109]; RAD18 (BioGRID) [PMID 27377895]; RAVER1 (HPRD) [PMID 11724819]; RBM39 (BioGRID) [PMID 28302793]; RECQL4 (BioGRID) [PMID 29229926]; RELA (BioGRID) [PMID 35271311]; RHOBTB2 (BioGRID) [PMID 31871319]; RHOD (BioGRID) [PMID 31871319]; RHOF (BioGRID) [PMID 31871319]; RND3 (BioGRID) [PMID 31871319]; RNF4 (BioGRID) [PMID 29180619]; RNF8 (BioGRID) [PMID 35831895]; RPL5 (HPRD) [PMID 16263121]; RPL7 (HPRD) [PMID 16263121]; RPLP0 (HPRD) [PMID 16263121]; RPN1 (IntAct) [PMID 28877994]; RPRD1B (IntAct) [PMID 28877994]; RPS10 (BioGRID) [PMID 35831314]; RPS14 (BioGRID) [PMID 35831314]; RPS27 (BioGRID) [PMID 21988832]; RPS3A (HPRD) [PMID 16263121]; RPS4X (HPRD) [PMID 16263121]; RPS6 (HPRD) [PMID 16263121]; RPSA (IntAct/HPRD) [PMID 16263121, 28877994].
ACTN1 interacts with RRAGA (BioGRID) [PMID 35831314]; RRBP1 (IntAct) [PMID 28877994]; RSPRY1 (IntAct) [PMID 28877994]; RYBP (IntAct) [PMID 34316702]; SAFB (IntAct) [PMID 28877994]; SAR1B (BioGRID) [PMID 35271311]; SCRIB (IntAct) [PMID 24550280]; SDC4 (IntAct) [PMID 28877994]; SEC13 (IntAct) [PMID 28877994]; SEC23A (IntAct) [PMID 28877994]; SEC23B (IntAct) [PMID 28877994]; SEC24C (IntAct) [PMID 28877994]; SEH1L (IntAct) [PMID 28877994]; SEMA7A (IntAct) [PMID 28877994]; SEPHS1 (IntAct) [PMID 28877994]; SEPTIN2 (IntAct) [PMID 28877994]; SEPTIN7 (IntAct) [PMID 28877994]; SERF2 (HPRD) [PMID 16263121]; SERPINH1 (IntAct) [PMID 28877994]; SET (IntAct) [PMID 28877994]; SETD1A (IntAct) [PMID 28877994]; SF1 (IntAct) [PMID 28877994]; SF3A3 (BioGRID) [PMID 22863883]; SFN (BioGRID) [PMID 35831314]; SFPQ (IntAct) [PMID 28877994].
ACTN1 interacts with SGF29 (IntAct) [PMID 28877994]; SGTA (IntAct) [PMID 28877994]; SH3GL1 (IntAct) [PMID 28877994]; SH3KBP1 (IntAct) [PMID 28877994]; SHANK3 (IntAct/BioGRID) [PMID 21653829]; SHKBP1 (IntAct) [PMID 28877994]; SIK2 (BioGRID) [PMID 33947818]; SIPA1L3 (IntAct) [PMID 28877994]; SIRPA (BioGRID) [PMID 19299420]; SIRT6 (BioGRID) [PMID 24169447]; SIRT7 (BioGRID) [PMID 22586326]; SLBP (IntAct) [PMID 28877994]; SLC2A4 (BioGRID/HPRD) [PMID 16396496]; SMN1 (IntAct) [PMID 28877994]; SMN2 (IntAct) [PMID 28877994]; SMTN (IntAct) [PMID 28877994]; SMURF1 (BioGRID) [PMID 34662580]; SNRNP70 (IntAct) [PMID 28877994]; SNW1 (IntAct) [PMID 28877994]; SNX9 (IntAct) [PMID 28877994]; SORBS1 (IntAct) [PMID 28877994]; SORBS2 (IntAct/BioGRID) [PMID 16125169, 28877994]; SPINT1 (IntAct) [PMID 28877994]; SPTAN1 (IntAct/BioGRID/HPRD) [PMID 16263121, 28877994, 35831314]; SPTBN1 (IntAct) [PMID 28877994].
ACTN1 interacts with SQSTM1 (IntAct) [PMID 28877994]; SRC (IntAct/HPRD) [PMID 16291744, 28877994]; SRP19 (BioGRID) [PMID 22863883]; SRRM2 (IntAct) [PMID 28877994]; SRRT (IntAct) [PMID 28877994]; SSR1 (IntAct) [PMID 28877994]; SSX2IP (BioGRID) [PMID 12446711]; STAM2 (BioGRID) [PMID 22863883]; STIP1 (BioGRID) [PMID 33239621]; STOML2 (IntAct) [PMID 28877994]; STON2 (IntAct) [PMID 28877994]; STXBP1 (IntAct) [PMID 31413325]; SUN2 (IntAct) [PMID 22555292]; SVIL (BioGRID) [PMID 12202484]; SYNJ2BP (BioGRID) [PMID 31536960]; SYNPO (IntAct/BioGRID) [PMID 26496610, 30021884]; SYNPO2L (IntAct/BioGRID) [PMID 32296183]; TAF6 (BioGRID) [PMID 35831314]; TCP1 (HPRD) [PMID 16263121]; TERF1 (BioGRID) [PMID 20811636]; TERF2 (BioGRID) [PMID 20811636]; TES (BioGRID/HPRD) [PMID 12695497, 28378594]; TFCP2 (BioGRID) [PMID 31501420]; TIFAB (IntAct) [PMID 32101751]; TJP1 (BioGRID) [PMID 16944923].
ACTN1 interacts with TLN1 (BioGRID) [PMID 35831314]; TMPRSS2 (BioGRID) [PMID 34709727]; TOMM40 (BioGRID) [PMID 31536960]; TOP3B (BioGRID) [PMID 34709727, 35271311]; TPM1 (BioGRID) [PMID 26344197]; TPM2 (BioGRID) [PMID 26344197]; TPM3 (BioGRID/HPRD) [PMID 16263121, 26344197]; TPM4 (BioGRID) [PMID 26344197]; TRAF3IP1 (IntAct/BioGRID) [PMID 20391533]; TRAF4 (BIND) [PMID 12023963]; TRIM21 (BioGRID) [PMID 32051585]; TRIM25 (BioGRID) [PMID 29117863]; TRIM33 (BioGRID) [PMID 36261009]; TRIM37 (BioGRID) [PMID 33194618]; TRIM67 (BioGRID) [PMID 36215168]; TSC1 (IntAct/BioGRID) [PMID 21653829]; TTN (IntAct/BioGRID/HPRD) [PMID 9501083, 11101506, 11305911]; TUBA1A (BioGRID) [PMID 18341635]; TXN (IntAct/BioGRID) [PMID 32296183]; UBA1 (HPRD) [PMID 16263121]; UBE3C (BioGRID) [PMID 30503554]; UBR5 (BioGRID) [PMID 33777788]; USP14 (BioGRID) [PMID 30425250]; USP2 (IntAct/BioGRID) [PMID 32296183]; VASP (BioGRID) [PMID 16376568].
ACTN1 interacts with VCL (BioGRID/HPRD) [PMID 9535896, 15988023, 35831314]; VCP (BioGRID) [PMID 23383273]; VDAC2 (BioGRID) [PMID 31536960]; VIM (BioGRID) [PMID 35831314]; VIRMA (BioGRID) [PMID 29507755]; WDR77 (BioGRID) [PMID 28977470]; WFDC2 (IntAct) [PMID 25362534]; XPO1 (HPRD) [PMID 16263121]; XRCC4 (IntAct/BioGRID/HPRD) [PMID 16189514]; YAP1 (BioGRID) [PMID 25796446, 31501420]; ZBTB18 (IntAct) [PMID 35800763]; ZNF746 (BioGRID) [PMID 25315684]; ZRANB1 (BioGRID) [PMID 35944360]; ZYX (IntAct/BioGRID/HPRD) [PMID 10224105, 11423549].
ACTN1 is in a complex with BCAR1 (CORUM) [PMID 11113628]; CDH1 (CORUM) [PMID 11113628]; CTNNB1 (CORUM) [PMID 11113628]; JUP (CORUM) [PMID 11113628]; PARVB (CORUM) [PMID 15159419]; PKD1 (CORUM) [PMID 11113628]; PTK2 (CORUM) [PMID 11113628]; PXN (CORUM) [PMID 11113628]; SRC (CORUM) [PMID 11113628]; TLN1 (CORUM) [PMID 11113628]; VCL (CORUM) [PMID 11113628].